Organism: Danio rerio
Source: Alliance of Genome Resources disease annotations
Evidence codes: IEA electronic annotation

Associated genes (2):
- u2af2a (U2 small nuclear RNA auxiliary factor 2a): implicated via orthology, IEA based on U2AF2 (Hsa)
- u2af2b (U2 small nuclear RNA auxiliary factor 2b): implicated via orthology, IEA based on U2AF2 (Hsa)

Disease: developmental delay, dysmorphic facies, and brain anomalies
An autosomal dominant intellectual developmental disorder characterized by global developmental delay with impaired intellectual development, speech delay, nonspecific dysmorphic facial features, hypotonia, and impaired overall growth with small head circumference that has material basis in heterozygous mutation in the U2AF2 gene on chromosome 19q13.
Identifier: DOID:0060933
Synonyms: DEVDFB; U2AF2-RELATED DISORDERS
Parent terms: is a autosomal dominant intellectual developmental disorder; is a Facies; is a Nervous System Malformations
